Meningocele
Homo sapiens, Human Phenotype Ontology gene annotations

Protrusion of the meninges through a defect of the skull or vertebral column.

Identifier: HP:0002435
Parent terms: is a Abnormal meningeal morphology; is a Closed neural tube defect
Child terms with annotated genes: Occipital meningocele (9)

Genes with this phenotype in their diseases (39):
- KIAA0586 (KIAA0586): Joubert syndrome with Jeune asphyxiating thoracic dystrophy (ORPHA:397715, occasional)
- SEC24C (SEC24 homolog C, COPII component): 22q11.2 deletion syndrome (ORPHA:567, frequent)
- GMPPB (GDP-mannose pyrophosphorylase B): Muscle-eye-brain disease (ORPHA:588, occasional)
- PAX3 (paired box 3): Waardenburg syndrome type 1 (ORPHA:894, occasional)
- SCAF4 (SR-related CTD associated factor 4): Fliedner-Zweier syndrome (OMIM:620511, 2/11)
- ZSWIM6 (zinc finger SWIM-type containing 6): Acromelic frontonasal dysplasia (ORPHA:1827, very frequent)
- B3GALNT2 (beta-1,3-N-acetylgalactosaminyltransferase 2): Muscle-eye-brain disease (ORPHA:588, occasional)
- GJA1 (gap junction protein alpha 1): Autosomal dominant palmoplantar keratoderma and congenital alopecia (ORPHA:1010, occasional)
- HES7 (hes family bHLH transcription factor 7): Autosomal recessive spondylocostal dysostosis (ORPHA:2311, occasional)
- NOTCH3 (notch receptor 3): lateral meningocele syndrome (OMIM:130720); Lateral meningocele syndrome (ORPHA:2789, very frequent)
- ARVCF (ARVCF delta catenin family member): 22q11.2 deletion syndrome (ORPHA:567, frequent)
- POMT2 (protein O-mannosyltransferase 2): Muscle-eye-brain disease (ORPHA:588, occasional)
- VANGL1 (VANGL planar cell polarity protein 1): familial caudal dysgenesis (OMIM:600145)
- PIK3CA (phosphatidylinositol-4,5-bisphosphate 3-kinase catalytic subunit alpha): CLOVES syndrome (ORPHA:140944, occasional)
- FKRP (fukutin related protein): Muscle-eye-brain disease (ORPHA:588, occasional)
- HIRA (histone cell cycle regulator): 22q11.2 deletion syndrome (ORPHA:567, frequent)
- MESP2 (mesoderm posterior bHLH transcription factor 2): Autosomal recessive spondylocostal dysostosis (ORPHA:2311, occasional)
- GP1BB (glycoprotein Ib platelet subunit beta): 22q11.2 deletion syndrome (ORPHA:567, frequent)
- COMT (catechol-O-methyltransferase): 22q11.2 deletion syndrome (ORPHA:567, frequent)
- WNT7A (Wnt family member 7A): Phocomelia, Schinzel type (ORPHA:2879, occasional)
- RIPPLY2 (ripply transcriptional repressor 2): Autosomal recessive spondylocostal dysostosis (ORPHA:2311, occasional)
- DLL3 (delta like canonical Notch ligand 3): Autosomal recessive spondylocostal dysostosis (ORPHA:2311, occasional)
- LFNG (LFNG O-fucosylpeptide 3-beta-N-acetylglucosaminyltransferase): Autosomal recessive spondylocostal dysostosis (ORPHA:2311, occasional)
- LARGE1 (LARGE xylosyl- and glucuronyltransferase 1): Muscle-eye-brain disease (ORPHA:588, occasional)
- CEP290 (centrosomal protein 290): Meckel syndrome 4 (OMIM:611134)
- CRPPA (CDP-L-ribitol pyrophosphorylase A): Muscle-eye-brain disease (ORPHA:588, occasional)
- POMT1 (protein O-mannosyltransferase 1): Muscle-eye-brain disease (ORPHA:588, occasional)
- SC5D (sterol-C5-desaturase): Lathosterolosis (ORPHA:46059, frequent)
- CSPP1 (centrosome and spindle pole associated protein 1): Joubert syndrome with Jeune asphyxiating thoracic dystrophy (ORPHA:397715, occasional)
- SNRPB (small nuclear ribonucleoprotein polypeptides B and B1): Cerebrocostomandibular syndrome (ORPHA:1393, occasional)
- TMEM216 (transmembrane protein 216): Meckel syndrome 2 (OMIM:603194, 5/9)
- TBX1 (T-box transcription factor 1): 22q11.2 deletion syndrome (ORPHA:567, frequent)
- TMEM237 (transmembrane protein 237): Joubert syndrome 14 (OMIM:614424, 1/19)
- FKTN (fukutin): Muscle-eye-brain disease (ORPHA:588, occasional)
- JMJD1C (jumonji domain containing 1C): 22q11.2 deletion syndrome (ORPHA:567, frequent)
- POMGNT1 (protein O-linked mannose N-acetylglucosaminyltransferase 1 (beta 1,2-)): Muscle-eye-brain disease (ORPHA:588, occasional)
- TBX6 (T-box transcription factor 6): Autosomal recessive spondylocostal dysostosis (ORPHA:2311, occasional)
- RREB1 (ras responsive element binding protein 1): 22q11.2 deletion syndrome (ORPHA:567, frequent)
- UFD1 (ubiquitin recognition factor in ER associated degradation 1): 22q11.2 deletion syndrome (ORPHA:567, frequent)

Further genes annotated to more specific terms (7):
- CPLANE1 (ciliogenesis and planar polarity effector complex subunit 1)
- COL18A1 (collagen type XVIII alpha 1 chain)
- SMO (smoothened, frizzled class receptor)
- PTCH1 (patched 1)
- DHRS3 (dehydrogenase/reductase 3)
- GLI2 (GLI family zinc finger 2)
- INPP5E (inositol polyphosphate-5-phosphatase E)
